Curated gene-disease associations, Comparative Toxicogenomics Database
Organism: Homo sapiens
Each line gives the genes, then the name.

TTN (PMID 10462489, 22335739) -> Cardiomyopathy, Familial Hypertrophic, 9
TNNI3 (OMIM 115210) -> Cardiomyopathy, Familial Restrictive, 1
TNNT2 (OMIM 612422) -> Cardiomyopathy, Familial Restrictive, 3
TNNI3 (PMID 12531876) -> Cardiomyopathy, Restrictive
PDE12 (PMID 26055709); TNF (PMID 10609881) -> Cardiovirus Infections
COLEC11 (PMID 21258343); MASP1 (PMID 21258343) -> Carnevale syndrome
PRKAR1A (PMID 27825928) -> Carney Complex
MYH8 (OMIM 608837) -> Carney Complex Variant
SDHB (OMIM 606864); SDHC (OMIM 606864); SDHD (OMIM 606864) -> Carney-Stratakis Syndrome
CPT2 (OMIM 600649) -> Carnitine Palmitoyltransferase II Deficiency, Infantile
CPT2 (OMIM 255110) -> Carnitine Palmitoyltransferase II Deficiency, Late-Onset
CPT2 (OMIM 608836) -> Carnitine Palmitoyltransferase II Deficiency, Lethal Neonatal
CPT1A (OMIM 255120) -> Carnitine palmitoyl transferase 1A deficiency
SLC25A20 (OMIM 212138) -> Carnitine-Acylcarnitine Translocase Deficiency
TTR (OMIM 115430) -> Carpal Tunnel Syndrome
RMRP (OMIM 250250) -> Cartilage-hair hypoplasia
IL6 (PMID 15182131) -> Castleman Disease
AGK (PMID 23266196); SOD2 (PMID 23266196) -> Cataract and cardiomyopathy
GJA8 (PMID 16604058) -> Cataract microcornea syndrome
CRYAA (OMIM 604219) -> Cataract, Autosomal Dominant
BFSP2 (OMIM 611597) -> Cataract, Autosomal Dominant, Multiple Types 1
FOXE3 (OMIM 612968) -> Cataract, Autosomal Recessive Congenital 3
CRYBB3 (OMIM 609741) -> Cataract, Congenital Nuclear, Autosomal Recessive 2
CRYBB1 (OMIM 611544) -> Cataract, Congenital Nuclear, Autosomal Recessive 3
CRYBA1 (OMIM 600881) -> Cataract, Congenital Zonular, with Sutural Opacities
CRYGC (OMIM 604307) -> Cataract, Coppock-Like
BFSP1 (OMIM 611391) -> Cataract, Cortical, Juvenile-Onset
SLC16A12 (OMIM 612018) -> Cataract, Juvenile, With Microcornea And Glucosuria
VIM (OMIM 116300) -> Cataract, Nuclear Diffuse Nonprogressive
GJA8 (PMID 14627691) -> Cataract, Nuclear Progressive
MAF (OMIM 610202) -> Cataract, Pulverulent, Juvenile-Onset
GJA8 (OMIM 116200) -> Cataract, Zonular Pulverulent 1
GJA3 (OMIM 601885) -> Cataract, Zonular Pulverulent 3
FYCO1 (OMIM 610019) -> Cataract, autosomal recessive congenital 2
NHS (OMIM 302200) -> Cataract, congenital, with microcornea or slight microphthalmia
CHMP4B (OMIM 605387) -> Cataract, posterior polar, 3
PITX3 (PMID 15286169) -> Cataract, posterior polar, 4
HSF4 (OMIM 116800) -> Cataract, zonular
MAF (OMIM 601088) -> Cataracts, Congenital, with Sensorineural Deafness, Down Syndrome-Like Facial Appearance, Short Stature, and Mental Retardation
CHRM4 (PMID 15273762) -> Catatonia
